# dephosphorylation (GO:0016311)

Organism: Danio rerio
Source: FishEnrichr library GO Biological Process GeneRIF Predicted zscore
Set type: genes predicted for the term from their co-expression with genes already linked to it

Genes (91):
- anln (anillin, actin binding protein)
- asb11 (ankyrin repeat and SOCS box containing 11)
- asz1 (ankyrin repeat, SAM and basic leucine zipper domain containing 1)
- atp2b1a (ATPase plasma membrane Ca2+ transporting 1a)
- aurka (aurora kinase A)
- avd (avidin)
- axin1 (axin 1)
- bmb (brambleberry)
- brd2a (bromodomain containing 2a)
- ccnb1 (cyclin B1)
- ccnb2 (cyclin B2)
- ccne1 (cyclin E1)
- cdc25b (cell division cycle 25B)
- cdh1 (cadherin 1, type 1, E-cadherin (epithelial))
- cdt1 (chromatin licensing and DNA replication factor 1)
- chd7 (chromodomain helicase DNA binding protein 7)
- chd8 (chromodomain helicase DNA binding protein 8)
- cnot8 (CCR4-NOT transcription complex, subunit 8)
- ctcf (CCCTC-binding factor (zinc finger protein))
- ctnna1 (catenin alpha 1)
- ctnnb2 (catenin, beta 2)
- cyp11a1.1 (cytochrome P450 family 11 subfamily A member 1, tandem duplicate 1)
- ddx39ab (DExD-box helicase 39Ab)
- desi2 (desumoylating isopeptidase 2)
- dkc1 (dyskerin pseudouridine synthase 1)
- dnmt1 (DNA methyltransferase 1)
- dtl (denticleless E3 ubiquitin protein ligase adapter)
- dvl2 (dishevelled segment polarity protein 2)
- eomesa (eomesodermin homolog a)
- epb41l5 (erythrocyte membrane protein band 4.1 like 5)
- epcam (epithelial cell adhesion molecule)
- exoc5 (exocyst complex component 5)
- ezh2 (enhancer of zeste 2 polycomb repressive complex 2 subunit)
- foxh1 (forkhead box H1)
- galnt3 (UDP-N-acetyl-alpha-D-galactosamine:polypeptide N-acetylgalactosaminyltransferase 3 (GalNAc-T3))
- gdf3 (growth differentiation factor 3)
- gdf9 (growth differentiation factor 9)
- gna13b (G protein subunit alpha 13b)
- hcfc1a (host cell factor C1a)
- her5 (hairy-related 5)
- ippk (inositol-pentakisphosphate 2-kinase)
- irag2 (inositol 1,4,5-triphosphate receptor associated 2)
- itpr3 (inositol 1,4,5-trisphosphate receptor, type 3)
- kif5ba (kinesin family member 5B, a)
- llgl1 (LLGL scribble cell polarity complex component 1)
- llgl2 (LLGL scribble cell polarity complex component 2)
- lmo7b (LIM domain 7b)
- lnx2b (ligand of numb-protein X 2b)
- lpar2b (lysophosphatidic acid receptor 2b)
- mapk14a (mitogen-activated protein kinase 14a)
- mcu (mitochondrial calcium uniporter)
- micall2a (mical-like 2a)
- micall2b (mical-like 2b)
- mylipa (myosin regulatory light chain interacting protein a)
- nanog (nanog homeobox)
- ncapd2 (non-SMC condensin I complex, subunit D2)
- ncaph (non-SMC condensin I complex, subunit H)
- ninl (ninein-like)
- nipblb (NIPBL cohesin loading factor b)
- nsmaf (neutral sphingomyelinase (N-SMase) activation associated factor)
- nucleolin (nucleolin multifunctional protein)
- orai1b (ORAI calcium release-activated calcium modulator 1b)
- pak4 (p21 protein (Cdc42/Rac)-activated kinase 4)
- pi4kaa (phosphatidylinositol 4-kinase, catalytic, alpha a)
- pip5k1aa (phosphatidylinositol-4-phosphate 5-kinase, type I, alpha, a)
- plcg1 (phospholipase C, gamma 1)
- pnrc2 (proline-rich nuclear receptor coactivator 2)
- polm (polymerase (DNA directed), mu)
- pou5f3 (POU domain, class 5, transcription factor 3)
- rab8a (RAB8A, member RAS oncogene family)
- rac1a (Rac family small GTPase 1a)
- ror2 (receptor tyrosine kinase-like orphan receptor 2)
- sall4 (spalt-like transcription factor 4)
- sass6 (SAS-6 centriolar assembly protein)
- slc16a3b (solute carrier family 16 member 3b)
- slc43a1a (solute carrier family 43 member 1a)
- smad5 (SMAD family member 5)
- snai1a (snail family zinc finger 1a)
- snw1 (SNW domain containing 1)
- sox3 (SRY-box transcription factor 3)
- tbp (TATA box binding protein)
- tbx16 (T-box transcription factor 16)
- tdgf1 (teratocarcinoma-derived growth factor 1)
- tjp3 (tight junction protein 3)
- tmprss4a (transmembrane serine protease 4a)
- tnpo2a (transportin 2a)
- uhrf1 (ubiquitin-like with PHD and ring finger domains 1)
- vox (ventral homeobox)
- vrtn (vertebrae development associated)
- zap70 (zeta chain of T cell receptor associated protein kinase 70)
- znf574 (zinc finger protein 574)
